PMC4945013-pone.0157937.s006.xlsx-Supp tableS7 csv-S4 Table pN Value pS Value And dN dS Ratio Used In This Study
Homo sapiens, Enrichr library Rummagene signatures

Study: PMC4945013
Set type: gene sets mined from supplementary tables of open-access papers
Resource: https://rummagene.com/

Labelled down (907):
HEPACAM, PDE4A, HS3ST5, BRCA2, SAE1, TBL1XR1, DDX11, FOLH1B, TSPAN7, MRTFB, SYNGAP1, MYO1D, LHCGR, ITGB3, MSN, RORA, DNM1, PARD3B, ZNF385B, SLC6A4, NPAS2, EPHB2, ABAT, LAMB1, RYR3,
AHI1, FAN1, CHRNB3, CAMSAP2, OCA2, MAPK1, GIGYF1, TSPOAP1, PCDHA1, GPR37, CDH10, SNTG2, PANX2, CNTNAP3B, BDNF, EP400, GABRA5, PRKD1, DOCK10, SLC7A5, MCC, DTNBP1, DAGLA, BTAF1, NKX2-5,
GABRD, AP1S2, DAPP1, GSTP1, HTR1B, JMJD1C, COBL, MAGEL2, WAC, SLIT3, ZNF827, COQ5, SLC6A1, PATJ, GABRG3, DUSP22, CRKL, GLO1, SEMA5A, MBD1, ZBTB20, HTR5A, SATB2, HSD11B1, KCNT1,
PDE1C, SCN7A, PTCHD1, HCN1, MTF1, MDGA2, SETDB1, GNA14, SLC25A27, NAA15, CSNK1D, LZTS2, FLT1, SNAP25, ABCB1, STK38, ARHGEF7, REEP3, INPP1, HMGN1, CTCF, PCDHA13, PTPN5, GSTM1, DRD5,
PAX5, ADH7, HIRIP3, HR, ROBO3, DDX12P, TH, BCKDK, KCNQ2, VPS13B, ALDH5A1, CUX2, MED12, DNER, GABBR2, SLC19A1, GABRB3, KANK1, TPTEP2-CSNK1E, LASP1, CDH22, FMNL2, TSN, DDC, SUMO1,
ALDH1A3, PLCD1, NRCAM, TNIP2, SLC25A14, NIPA1, PCDHA4, PTPRZ1, UPF2, GATM, PCDHA9, ITGB7, RARB, SORCS3, MT1X, HCRTR2, XPO1, FABP5, BCL2, ROBO4, CX3CR1, NFIL3, ADAMTS18, DLX6, UPP2,
ZBTB16, DCTN5, SHBG, ST8SIA2, SND1, TRIM33, KDM6B, CYP2D7, IMMP2L, JAKMIP1, PYHIN1, PRICKLE1, TCN2, HSD17B4, HTR7, SYN3, NPY1R, RAF1, GRIA3, LSG1, CMIP, KMT5B, KCNQ5, RASSF5, NRXN2,
CADPS2, CHRM5, PAH, NSF, DNM1L, CALM1, GALNT14, ARHGAP15, PTEN, MAPK3, EGR2, FOXO1, SCN1A, LRFN5, CIB2, WNT1, PIK3CA, HOXA1, HTR1D, BIN1, CYP1B1, NCKAP1, IL1R2, TOP1, SYN1,
MSR1, SDK1, ARC, NIPBL, SORCS1, NHLRC1, SRC, MET, HDAC6, ZNF804A, NIPA2, ESR2, ICA1, PCDHA11, ADNP, CNTN5, PPP4C, THRA, SLC16A3, MFSD6, RETN, KMT2C, CDC42BPB, MBD4, SNX19,
NPY5R, ANK3, EXT1, XPC, IL4, LEPR, TAS2R1, SNRPN, YTHDC2, DIP2A, ADRA1B, PIK3CG, PTK2, CREBBP, ERG, SNURF, ASTN2, PRKCB, PCDHA8, SUCLG2, RASD1, PINX1, SLC6A3, HSD17B3, CNTNAP3,
DCUN1D1, GRM8, SLC16A7, PCDHA10, USP18, PCDHA2, CC2D1A, UBL5, ROBO2, LMX1B, PCDHA7, SMG6, GPHN, PCDHA6, HCRT, AGBL4, CDK5, NDUFA5, RBFOX1, YWHAZ, GPR139, EPHB6, ASTN1, PRICKLE2, HRAS,
GPX1, RPP25, FABP7, DDX11L8, COL11A1, TRIM32, KMO, FGD1, ADARB1, TBX1, SRD5A1, CSRNP3, NELL1, WNT2, ZNF407, KCNQ3, NTRK3, MCM7, CASP9, PECR, PRKN, ZNF18, KCTD13, FAT1, HOXB1,
GABRA4, FOXP2, BICDL1, AGMO, AVPR1A, ABCA13, TAF1C, TBL1X, SOD1, EIF4EBP2, FRK, GPC6, DEPDC5, FBXO15, BRAF, MYH4, CPA2, MYT1L, MCPH1, ALOX5AP, DRD3, SLC25A24, PPFIA1, MTNR1B, CNTNAP2,
PITX1, PLAUR, ATRX, GSK3B, PDE4B, RIMS3, JARID2, CNR2, FABP3, SLC9A6, CHRFAM7A, NRP2, OPRL1, GALNT13, CALCRL, NRAS, SCP2, LRP8, NLGN4Y, SCN8A, SLC12A6, ALDOA, NEUROG1, PXDN, FER,
ARID1B, FOLR2, NLGN3, GRIK3, GNAS, CHST6, ASIC2, TBC1D5, CHRNA7, NDN, PLN, ANXA1, PSD3, DRG1, GFAP, TTI2, USP9X, FCER2, TBL1Y, PAFAH1B1, SH3KBP1, HTR1A, CNR1, GABRG1, GRIK2,
GUCY1A2, LRRN3, CNTNAP5, UBA6, MBD5, TFPI, DGCR2, DYDC1, CD40LG, RASGRP1, OR1C1, HDAC4, DNAAF4, USP41P, LIN7B, NOS2, YWHAE, CACNB2, CYP21A1P, DPP6, GAD1, SLC9A9, ADRB2, AADAT, CYP19A1,
EPHA6, PCDHA3, SETBP1, CHD8, NFIA, POMC, GNB1L, HTR2A, GLRA2, UPB1, ASXL3, MAP2K1, UBE3B, DHCR7, MAGED1, SYAP1, FEZF1, SLC35A3, SETDB2, AMT, PTPRC, PSMB5, BCL11A, ADH1A, GCNT2,
MUC1, CYP17A1, PITX3, EN2, AFF4, FAM135B, DSCAM, MACROH2A1, TSPO, CACNA1D, ADH5, SDC2, CAPRIN2, HES1, ZSWIM5, ST7, ARHGAP24, SCFD2, SLC24A2, PRLR, EXOC6B, SETD5, GAP43, FABP5P3, LRRN1,
ERBB4, ACY1, PCDHAC2, DBH, ANK2, GABRA3, FBXO33, NDUFB6, WNK3, GRID2, TPH1, PCDH8, PYY, RS1, DLX2, SLC6A2, EMD, PTPRT, FMR1, TAOK2, STK39, GRM7, KCND2, SYT17, FAM120C,
SLC30A5, NCKAP5, EPC2, CACNA1G, FSHB, UBE3A, NPY, GAS2, CAMK4, AOC1, MAOB, IL10, DLGAP3, RGS7, SEZ6L2, MC4R, CACNA1H, DOC2A, GSN, CNTNAP3C, NOS1, DAO, MTRR, APOE, HTR6,
GPD2, ITGA4, RAC1, CNTN4, LEP, PON1, TPO, P2RX4, CAPRIN1, NXPH1, DMD, CADM1, CDH11, MYO9B, POT1, CA6, NTRK1, PPIG, ARNT2, EML1, TAC1, PCDH15, EPS8, BBS4, MTNR1A,
PTPRB, GOLM2, CAMTA1, MYO16, SLC4A10, DYDC2, MNDA, STXBP1, FOLR3, TUB, TAF1L, PRSS38, RPS6KA2, NR3C2, TPH2, YWHAB, UBE3C, RERE, PSMD10, ADK, PCDHA5, PTPN11, INS, CASK, CEP290,
KCNJ2, CACNA1B, MC3R, SLITRK5, TRPC6, CYP1A1, FOXG1, SLC25A13, CHD2, AGRN, FBXO40, KIT, CCL2, NTF3, POU6F2, DAPK1, MTHFR, DEAF1, CHRM3, MTX2, UBR5, SETD2, ADCY5, RPS6KA3, RXRG,
ATP10A, LHFPL3, COP1, AGRP, GRIP1, ALDH3A1, UBE2H, TMEM231, HOXD13, OPRM1, TBXT, YEATS2, NPTX2, DRD2, KIAA0319L, MED13L, CTSG, PER2, POMGNT1, TMEM100, HTR2B, TCF7L2, LAMC3, FAM43A, CYP21A2,
ADCY1, LRPPRC, PAX6, TCF4, KHDRBS2, GRM1, PIK3R2, CACNA1C, ABCA7, MT2A, XIRP2, ADA, NLRP3, ADSL, UPF3B, OXTR, TAF1, AFF2, DCLK2, TRIO, AMPD1, LRP2, KCNN3, RBMS3, SLC25A12,
SPR, CHD7, HNRNPH2, CD44, FRMPD4, QDPR, PEX7, SYT3, SPAST, RAB11FIP5, SFT2D1, SMO, PPP1R1B, UBR7, VLDLR, DPYD, ATP6V0C, NTF4, NPY2R, GABRB1, GHSR, PTGIR, KATNAL2, MEF2C, ESRRB,
HTR3A, TRPM1, GLRX3, ETFB, EGF, SLC1A3, CD99L2, PPP1R3F, KCNJ10, CELF4, CDK14, TOMM20, CELF6, SGSH, CRK, TERB2, KCNK9, KDM5B, TBR1, CSDE1, HCFC1, VASH1, ASS1, AANAT, OPRD1,
TLK2, DYRK1A, IL1RAPL2, FOLH1, AUTS2, NDEL1, SLC30A4, TRAPPC9, TOP3B, TM4SF20, MBD6, ASH1L, IQSEC2, PCDH19, MAOA, TNF, NTNG1, SULT2A1, CHRNA4, HFE, RFC1, FIGNL1, DCX, GRPR, IGF1,
CYP2D6, TSPAN12, ATG7, SBF1, PLXNA4, NLGN4X, SHH, MKRN3, FOXP1, EFR3A, GMPR, ATP2B2, FMN1, TET1, CRP, PDZD4, CHST5, GRID1, PCDH9, CTNNA3, IL1RAPL1, PCBD1, ATXN1, ADH4, F13A1,
HCRTR1, MAPK8IP2, PTS, RIMS1, RARA, PER1, GABRA2, ROBO1, OTX1, GATA2, SGSM3, PCDHGA11, EIF4E, DRP2, NLGN1, SERPINE1, MYO1A, PRUNE2, HTR3B, CYP11A1, IL5, RAPGEF4, MAP2K2, NEXMIF, GRIN1,
HTR2C, RAI1, CDKL5, VGF, GRM5, IL2, ASPA, NSD1, SHANK2, DMPK, DISC1, ATXN7, NLGN2, ING3, CSNK1E, FASTK, ATRNL1, RARG, HSD17B2, NGFR, DIAPH3, OPRK1, DAB1, CLSTN3, DOLK,
PLD5, OPHN1, UBL7, MIB1, TMIGD3, SHANK1, KCNMA1, STXBP5, MBD3, OSBPL6, CNTNAP4, TGFB1, UBE2A, NRXN1, CUL3, CACNA2D3, NRXN3, CDH8, ZBBX, EHMT1, SHMT1, MARK1, FYN, PANX1, HGF,
PRL, EP300, HUWE1, KRT8, CACNA1I, NTRK2, OXT, ITPR1, LRRC7, CD38, BAIAP2, PRODH, IL1RN, GCH1, THBS1, NCOA5, DPP10, COMT, WFS1, CNTN3, PTGS2, HTR4, ANKRD11, CACNA1F, VWA8,
CPLX2, PYY3, ADH1B, PIK3R1, APC, ADRA2A, SLC13A1, RAB39B, GHRL, CTNNB1, KPTN, ESR1, DIPK2A, NCKAP5L, IPO8, VIP, INSIG1, RB1CC1, APBA2, SLC1A1, AGAP1, PHF8, NGF, VIL1, CYP7A1,
NBEA, NEDD4, DNAJC19, CLOCK, PCDH10, CSMD1, KMT2E, GABRA1, ADORA2A, CDKN1B, CDH9, POGZ, MTR, MECP2, GAD2, FGA, MBP, CNTN6, MYLIP, RAB19, CASP3, PLCB1, GABRA6, HOXD12, LRRC1,
WDFY3, KCNJ3, RELN, TRIP12, TSC1, FEZF2, DRD1, DLX1, HOMER1, SLC38A10, CARTPT, PTGER3, CGA, APAF1, CTTNBP2, CHMP2B, ADH1C, GSTM5, DLG2, SLC22A15, NR4A2, NR2E1, NOS1AP, CCDC148, DLG3,
HSD17B10, TSC2, VIPR1, PHF2, RXRA, SLC39A11, TNRC6B
